Set: c1qa
Species: Homo sapiens
Database: Harmonizome dataset GeneRIF Biological Term Annotations
Description: complement component 1, q subcomponent, A chain. This gene encodes a major constituent of the human complement subcomponent C1q. C1q associates with C1r and C1s in order to yield the first component of the serum complement system. Deficiency of C1q has been associated with lupus erythematosus and glomerulonephritis. C1q is composed of 18 polypeptide chains: six A-chains, six B-chains, and six C-chains. Each chain contains a collagen-like region located near the N terminus and a C-terminal globular region. The A-, B-, and C-chains are arranged in the order A-C-B on chromosome 1. This gene encodes the A-chain polypeptide of human complement subcomponent C1q. [provided by RefSeq, Jul 2008] (NCBI Entrez Gene Database, 712)
Set type: biological term
Association: gene-biological term associations from literature-supported statements describing functions of genes
Measurement: association by literature curation

Genes (3):
- C1QC (complement C1q C chain)
- C1QA (complement C1q A chain)
- C1QB (complement C1q B chain)
